# MP_ABNORMAL_AORTA_MORPHOLOGY

Organism: Mus musculus
Source: MSigDB 2026.2.Mm, Mammalian Phenotype Ontology

any structural anomaly of the main trunk of the systemic arterial system that originates from the base of the left ventricle of the heart and extends to the abdomen at the point where it branches into the common iliac arteries

Members (227):
4933434E20Rik, Abcc9, Acadm, Acta2, Actn2, Acvrl1, Adam19, Adamts3, Adamtsl2, Aldh1a2, Amn, Ank, Ap2b1, Apoe, Arhgap18, Asb7, Atmin, Atp11a, Atp2a2, Atp7a, B9d2, Baz1b, Bmp5, Bmpr2, Braf,
Brd2, Ccdc39, Ccm2, Cfap45, Cfc1, Chd7, Chrd, Chtop, Cited2, Cmip, Col1a1, Col3a1, Col4a2, Col5a1, Cpe, Cplane1, Crim1, Crkl, Csf2, Cul3, Cxcr4, Cybb, Daw1, Ddr1, Des,
Dhx35, Dll1, Dll4, Dnaaf11, Dnaaf3, Dnah11, Dnah5, Dnai1, Dnajb11, Dnm2, Drc1, Dync2h1, Dynll1, Ece1, Edn1, Ednra, Efemp2, Egfr, Eln, Emilin1, Enpp1, Ephb4, Ermp1, Eya1, Fbln1,
Fbln5, Fbn1, Fgf15, Fkbp10, Flna, Fnip1, Foxc1, Foxc2, Foxe3, Foxh1, Foxj1, Foxm1, Frem2, Fuz, Galnt1, Galnt3, Gata3, Gata4, Gata5, Gbx2, Gja5, Gla, Gm5148, Gulo, H13,
Hbegf, Hectd1, Hey2, Hoxa1, Hoxa3, Hras, Hspb6, Hspg2, Idua, Ift140, Ift27, Invs, Jun, Kat6a, Kcnj8, Kif7, Kl, Klf15, Klf2, Klf3, Klf5, Klrb1, Krit1, Lama5, Lefty1,
Lepr, Lmna, Lox, Lpin1, Lrp2, Lsm1, Ltbp1, Ltbp4, Matr3, Mecom, Megf8, Mgp, Mgrn1, Mib1, Micu2, Mks1, Morc2a, Mrtfb, Mus81, Myo9a, Ndst1, Nodal, Nox1, Npr1, Nprl3,
Nrp1, Nsun2, Oas1c, Odad2, Patz1, Pax3, Pax9, Paxip1, Pcdha9, Pcsk5, Pdgfb, Pdgfrb, Pdzk1, Pepd, Pigv, Pitx2, Pkd1, Plod1, Plxnd1, Poldip2, Prdm1, Prmt7, Prrc2b, Prrx1, Prss12,
Psme4, Psph, Ptgis, Ptk2, Qsox1, Rala, Ramp2, Rere, Rgs2, Rgs5, Ripply3, Rpgrip1l, Rxra, S1pr1, Sap130, Sdc2, Sec24b, Sema3c, Setd5, Slc2a10, Slit2, Smad6, Smg9, Smyd3, Spart,
Ssr2, Sufu, Tab1, Tbc1d32, Tbx1, Tcf7l2, Tfap2a, Tgfb2, Tgfbr1, Tgfbr2, Thsd4, Timp1, Timp3, Tll1, Tmbim1, Tmem100, Tmem67, Tnf, Tulp4, Vangl2, Vav2, Vav3, Vegfa, Wdr27, Xrcc5,
Zic2, Zic3

Exact source: MP:0000272
